# negative regulation of mast cell activation

Organism: Mus musculus
Source: Gene Ontology annotations
Aspect: biological process
Evidence codes: IMP mutant phenotype; ISO sequence orthology

Any process that stops, prevents, or reduces the frequency, rate, or extent of mast cell activation.

Genes annotated directly (7):
- Lilrb4a (leukocyte immunoglobulin-like receptor, subfamily B, member 4A): involved in, IMP PMID:12884301
- Cd84 (CD84 antigen): involved in, ISO
- Cd300lf (CD300 molecule like family member F): involved in, IMP PMID:23123064; ISO
- Cnr1 (cannabinoid receptor 1): involved in, ISO
- Cnr2 (cannabinoid receptor 2): involved in, ISO
- Milr1 (mast cell immunoglobulin like receptor 1): involved in, IMP PMID:20526344
- Rabgef1 (RAB guanine nucleotide exchange factor (GEF) 1): acts upstream of or within, IMP PMID:15235600

Further genes annotated to more specific terms (4):
Cd300a, Enpp3, Fer, Ptpn6

Identifier: GO:0033004
Parent terms: is a negative regulation of leukocyte activation; is a regulation of mast cell activation
Regulates: negatively regulates mast cell activation
Child terms with annotated genes: negative regulation of mast cell activation involved in immune response (5)
